Organism: Mus musculus
Source: miEAA, GO Annotations indirect mature

microRNAs (8):
mmu-miR-15a-5p, mmu-miR-223-3p, mmu-miR-9-5p, mmu-miR-3065-5p, mmu-miR-181a-5p, mmu-miR-136-5p, mmu-miR-324-3p, mmu-miR-7b-5p

microRNA set: negative regulation of DNA methylation (GO:1905642)
